Organism: Homo sapiens
Source: DSigDB
Evidence: Therapeutic Target Database

Inducer (3):
- UCP3 (uncoupling protein 3)
- UCP1 (uncoupling protein 1)
- UCP2 (uncoupling protein 2)

Agonist (1):
- ADRB3 (adrenoceptor beta 3)

Compound: CL 316243
